Organism: Rattus norvegicus
Source: Gene Ontology annotations
Aspect: biological process
Evidence codes: IBA biological aspect of ancestor; IEA electronic annotation; ISO sequence orthology

Genes annotated directly (1):
- Rtel1 (regulator of telomere elongation helicase 1): involved in, IBA; IEA; ISO

Further genes annotated to more specific terms (8):
Blm, Pot1, Recql4, Slx1b, Slx4, Terf1, Terf2, Wrn

GO term: telomeric loop disassembly
The telomere maintenance process in which telomeric loops are disassembled to permit efficient telomere replication.
Identifier: GO:0090657
Synonyms: T loop disassembly; t-loop disassembly
Parent terms: is a telomere maintenance
Child terms with annotated genes: telomeric D-loop disassembly (8)
